CIAO1 (Homo sapiens): relations recorded in curated interaction databases

CIAO1 interacts with ABCE1 (BioGRID) [PMID 23891004, 25659154, 37689310]; ACAA2 (IntAct/BioGRID) [PMID 24981860]; ACACA (IntAct) [PMID 17353931]; ACACB (BioGRID) [PMID 37689310]; ACSL3 (BioGRID) [PMID 37689310]; AHCY (IntAct) [PMID 28877994]; AIMP2 (BioGRID) [PMID 37689310]; AIP (BioGRID) [PMID 37689310]; AKAP8L (IntAct) [PMID 17353931]; ALDH3A2 (BioGRID) [PMID 37689310]; ANKRD55 (IntAct) [PMID 32296183]; AP1M1 (IntAct/BioGRID) [PMID 24981860]; APP (BioGRID) [PMID 21832049, 34569959]; AQP12B (BioGRID) [PMID 33961781]; ARL6IP5 (BioGRID) [PMID 37689310]; AXL (BioGRID) [PMID 36736316]; B3GAT3 (BioGRID) [PMID 33961781]; BAG6 (IntAct) [PMID 17353931]; BCAP31 (BioGRID) [PMID 37689310]; BCL7A (BioGRID) [PMID 35831314]; BRD1 (BioGRID) [PMID 31753913]; BRIP1 (BioGRID) [PMID 23585563, 37689310]; C9orf78 (BioGRID) [PMID 35241646]; CANT1 (BioGRID) [PMID 37689310]; CAVIN1 (BioGRID) [PMID 37689310].
CIAO1 interacts with CCAR1 (BioGRID) [PMID 37689310]; CCAR2 (IntAct/BioGRID) [PMID 17353931]; CCDC47 (BioGRID) [PMID 37689310]; CCDC7 (IntAct/BioGRID/HPRD) [PMID 16189514]; CCDC9B (BioGRID) [PMID 37689310]; CCNF (BioGRID) [PMID 36114006]; CCP110 (BioGRID) [PMID 37689310]; CCT2 (IntAct/BioGRID) [PMID 24981860, 37689310]; CCT3 (BioGRID) [PMID 37689310]; CCT5 (BioGRID) [PMID 37689310]; CCT6A (IntAct/BioGRID) [PMID 24981860, 37689310]; CCT7 (IntAct/BioGRID) [PMID 24981860]; CCT8 (IntAct/BioGRID) [PMID 24981860]; CD70 (BioGRID) [PMID 33961781]; CDC45 (IntAct) [PMID 17353931]; CDC73 (BioGRID) [PMID 23891004, 37689310]; CDK1 (IntAct/BioGRID) [PMID 24981860]; CDK2AP1 (IntAct) [PMID 17353931]; CDK9 (IntAct/BioGRID) [PMID 24981860]; CDKAL1 (IntAct/BioGRID) [PMID 23891004, 28514442, 33961781, 37689310]; CENPC (BioGRID) [PMID 37689310]; CENPF (BioGRID) [PMID 37689310]; CHD1L (BioGRID) [PMID 23891004, 37689310]; CHTF18 (BioGRID) [PMID 37689310]; CIAO2A (IntAct/BioGRID/HPRD) [PMID 16189514, 23891004, 24981860, 25416956, 26344197, 32222833 and 2 more].
CIAO1 interacts with CIAO2B (IntAct/BioGRID/HPRD) [PMID 16189514, 21516116, 22678361, 22939629, 23585563, 23891004 and 7 more]; CIAO3 (IntAct/BioGRID) [PMID 22678361, 23585563, 23891004, 32222833, 37689310]; CKAP4 (BioGRID) [PMID 37689310]; CLCC1 (BioGRID) [PMID 37689310]; CLEC16A (BioGRID) [PMID 36538041]; CLEC4C (BioGRID) [PMID 33961781]; CLPX (IntAct) [PMID 17353931]; CLTC (BioGRID) [PMID 37689310]; CNP (BioGRID) [PMID 23891004]; COMTD1 (BioGRID) [PMID 33961781]; COPB2 (IntAct) [PMID 17353931]; CPLX3 (IntAct/BioGRID) [PMID 28514442, 33961781]; CSNK1D (IntAct/BioGRID) [PMID 24981860]; CSTPP1 (BioGRID) [PMID 37689310]; CTBP1 (BioGRID) [PMID 36688959]; CTR9 (BioGRID) [PMID 23891004]; CTTN (IntAct) [PMID 28877994]; CTU1 (BioGRID) [PMID 23891004, 37689310]; CTU2 (BioGRID) [PMID 23891004]; DCAF13 (IntAct/BioGRID) [PMID 24981860]; DCD (BioGRID) [PMID 37689310]; DCTN1 (IntAct) [PMID 17353931]; DDX20 (IntAct/BioGRID) [PMID 17353931, 37689310]; DDX31 (IntAct/BioGRID) [PMID 24981860]; DDX56 (IntAct/BioGRID) [PMID 24981860].
CIAO1 interacts with DHX36 (BioGRID) [PMID 37689310]; DIS3L2 (BioGRID) [PMID 37689310]; DKC1 (BioGRID) [PMID 37689310]; DNA2 (IntAct/BioGRID) [PMID 23891004, 28514442, 33961781]; DNAAF5 (IntAct/BioGRID) [PMID 17353931]; DNAJB6 (BioGRID) [PMID 33961781]; DPM1 (IntAct) [PMID 17353931]; DPP8 (BioGRID) [PMID 23891004]; DPP9 (BioGRID) [PMID 23891004]; DSP (BioGRID) [PMID 37689310]; DUSP10 (BioGRID) [PMID 28675297]; DUSP11 (IntAct/BioGRID) [PMID 24981860]; DVL1 (BioGRID) [PMID 37689310]; DYNC1LI2 (BioGRID) [PMID 37689310]; EEPD1 (BioGRID) [PMID 23891004]; EGLN3 (BioGRID) [PMID 26972000]; EHD1 (BioGRID) [PMID 37689310]; EIF3D (BioGRID) [PMID 37689310]; EIF4G2 (IntAct) [PMID 17353931]; ELP1 (BioGRID) [PMID 37689310]; ELP2 (BioGRID) [PMID 23891004]; ELP3 (BioGRID) [PMID 23891004, 37689310]; ELP4 (BioGRID) [PMID 23891004]; ELP5 (BioGRID) [PMID 23891004]; ELP6 (BioGRID) [PMID 23891004, 37689310].
CIAO1 interacts with EPB41L5 (BioGRID) [PMID 33961781]; ERCC2 (IntAct/BioGRID) [PMID 23585563, 23891004, 28178521]; ERP29 (BioGRID) [PMID 23891004]; FAM171A1 (BioGRID) [PMID 37689310]; FBL (IntAct) [PMID 17353931]; FBXL5 (IntAct/BioGRID) [PMID 28514442, 31229404, 33961781]; FIZ1 (IntAct/BioGRID) [PMID 24981860]; FLNA (BioGRID) [PMID 37689310]; FMNL2 (BioGRID) [PMID 23891004]; FMNL3 (BioGRID) [PMID 23891004]; FSCN1 (BioGRID) [PMID 37689310]; GAS8 (IntAct/BioGRID) [PMID 17353931]; GEMIN4 (BioGRID) [PMID 37689310]; GLRX3 (IntAct/BioGRID) [PMID 23891004, 27519415]; GNB2 (IntAct/BioGRID) [PMID 24981860]; GNL3 (IntAct) [PMID 17353931]; GOLGA2 (BioGRID) [PMID 37689310]; GOLGA3 (BioGRID) [PMID 23891004, 37689310]; GOLM1 (IntAct/HPRD) [PMID 16169070]; GPAT3 (BioGRID) [PMID 37689310]; GPAT4 (BioGRID) [PMID 37689310]; GPATCH1 (BioGRID) [PMID 37689310]; GRK6 (IntAct/BioGRID) [PMID 32707033]; GTF3C3 (IntAct) [PMID 17353931]; GTF3C5 (IntAct) [PMID 17353931].
CIAO1 interacts with GTPBP4 (IntAct/BioGRID) [PMID 24981860]; HAUS3 (IntAct/BioGRID) [PMID 32296183]; HCST (BioGRID) [PMID 33961781]; HDAC2 (IntAct) [PMID 17353931]; HELLS (IntAct) [PMID 17353931]; HLTF (IntAct) [PMID 17353931]; HMOX2 (BioGRID) [PMID 37689310]; HNF4A (BIND) [PMID 14988562]; HNRNPH1 (BioGRID) [PMID 26760575]; HOXA5 (IntAct/BioGRID) [PMID 24981860]; HSP90B1 (BioGRID) [PMID 37689310]; HSPB1 (IntAct) [PMID 17353931]; HSPB8 (IntAct/BioGRID) [PMID 32707033]; IDH3G (IntAct/BioGRID) [PMID 24981860]; IFT88 (IntAct) [PMID 27173435]; IGF2BP2 (IntAct/BioGRID) [PMID 24981860]; ILVBL (BioGRID) [PMID 33961781]; INO80B (IntAct/BioGRID) [PMID 24981860]; IPO4 (IntAct) [PMID 17353931]; IREB2 (BioGRID) [PMID 23891004, 33393230]; IRS1 (BioGRID) [PMID 37689310]; JUP (BioGRID) [PMID 37689310]; KATNA1 (IntAct) [PMID 17353931]; KDELR2 (BioGRID) [PMID 33961781]; KEAP1 (BioGRID) [PMID 37689310].
CIAO1 interacts with KNL1 (BioGRID) [PMID 37689310]; KTN1 (BioGRID) [PMID 37689310]; LANCL2 (IntAct/BioGRID) [PMID 24981860]; LARS1 (IntAct/BioGRID) [PMID 24981860]; LENG8 (BioGRID) [PMID 37689310]; LEO1 (BioGRID) [PMID 23891004]; LIG4 (BioGRID) [PMID 37689310]; LIN28A (IntAct) [PMID 34816099]; LRRC59 (BioGRID) [PMID 37689310]; LRRK2 (IntAct) [PMID 31046837]; LTA4H (IntAct/BioGRID) [PMID 24981860]; MAK16 (BioGRID) [PMID 23891004, 37689310]; MAX (BIND) [PMID 12808131]; MBOAT7 (BioGRID) [PMID 37689310]; MCM3 (IntAct) [PMID 17353931]; MCM5 (IntAct/BioGRID) [PMID 17353931]; MEOX1 (IntAct/BioGRID) [PMID 25416956]; MEOX2 (BioGRID) [PMID 32296183]; MEPCE (IntAct/BioGRID) [PMID 24981860]; MFSD4A (BioGRID) [PMID 33961781]; MIA2 (BioGRID) [PMID 33961781]; MICAL2 (BioGRID) [PMID 37689310]; MLF2 (IntAct/BioGRID) [PMID 17353931]; MMS19 (IntAct/BioGRID) [PMID 17353931, 21516116, 22678361, 22678362, 22939629, 23585563 and 12 more]; MOB3C (BioGRID) [PMID 37536630].
CIAO1 interacts with MPPED1 (IntAct/BioGRID) [PMID 26186194, 28514442, 33961781]; MRE11 (BioGRID) [PMID 23891004, 37689310]; MRPL24 (IntAct) [PMID 17353931]; MRPL3 (IntAct/BioGRID) [PMID 24981860]; MRPL9 (IntAct/BioGRID) [PMID 24981860]; MRPS11 (IntAct/BioGRID) [PMID 24981860]; MTM1 (BioGRID) [PMID 27432908]; MYC (BIND/BioGRID) [PMID 12808131, 29467282]; MYCBP2 (BioGRID) [PMID 37689310]; MYO1B (IntAct) [PMID 17353931]; MYO1C (IntAct/BioGRID) [PMID 17353931]; MYO1D (IntAct) [PMID 17353931]; NAPA (IntAct) [PMID 28877994]; NAPG (IntAct) [PMID 28877994]; NDC1 (BioGRID) [PMID 37689310]; NDUFA9 (IntAct) [PMID 17353931]; NEB (BioGRID) [PMID 37689310]; NFRKB (BioGRID) [PMID 37689310]; NMRAL1 (BioGRID) [PMID 31796584]; NOL11 (BioGRID) [PMID 37689310]; NONO (IntAct/BioGRID) [PMID 24981860]; NOP16 (BioGRID) [PMID 33961781]; NOP58 (BioGRID) [PMID 37689310]; NPAS1 (BioGRID) [PMID 33961781]; NSRP1 (BioGRID) [PMID 23891004].
CIAO1 interacts with NUBP2 (IntAct) [PMID 17353931]; NUP35 (BioGRID) [PMID 23891004]; NUP93 (IntAct) [PMID 17353931]; P2RY6 (IntAct/BioGRID) [PMID 30833792]; PAF1 (BioGRID) [PMID 23891004, 37689310]; PAFAH1B1 (IntAct/BioGRID) [PMID 24981860]; PAK4 (IntAct/BioGRID) [PMID 32707033]; PDIA6 (BioGRID) [PMID 37689310]; PFAS (BioGRID) [PMID 37689310]; PGRMC1 (IntAct/BioGRID) [PMID 32296183, 37689310]; PHAX (BioGRID) [PMID 23891004, 37689310]; PHGDH (IntAct) [PMID 28877994]; PHLDB1 (BioGRID) [PMID 37689310]; PLEKHA2 (BioGRID) [PMID 37689310]; PLEKHA4 (BioGRID) [PMID 31091453]; PLEKHA5 (BioGRID) [PMID 23891004]; PLEKHA7 (IntAct) [PMID 28877994]; POLA1 (BioGRID) [PMID 23891004]; POLA2 (BioGRID) [PMID 23891004]; POLD1 (IntAct/BioGRID) [PMID 23891004, 28178521, 37689310]; POLE (BioGRID) [PMID 23585563, 23891004, 27235625]; POLR1C (IntAct) [PMID 17353931]; POLR2B (BioGRID) [PMID 37689310]; POLR3A (BioGRID) [PMID 37689310]; PPAT (BioGRID) [PMID 23891004].
CIAO1 interacts with PPIL4 (IntAct/BioGRID) [PMID 23891004, 24981860]; PREB (BioGRID) [PMID 37689310]; PRIM1 (BioGRID) [PMID 23891004]; PRIM2 (BioGRID) [PMID 23585563, 23891004, 37689310]; PRKN (BioGRID) [PMID 35256949, 35509820]; PRR11 (BioGRID) [PMID 37689310]; PSMB1 (IntAct) [PMID 17353931]; RABL3 (BioGRID) [PMID 37689310]; RASSF5 (BioGRID) [PMID 37689310]; RBBP6 (BioGRID) [PMID 37689310]; RBM11 (BioGRID) [PMID 37689310]; RBM15B (IntAct/BioGRID) [PMID 24981860]; RFESD (BioGRID) [PMID 33961781]; RGS13 (IntAct/BioGRID) [PMID 28514442, 33961781]; RGS2 (IntAct/BioGRID) [PMID 32296183]; RICTOR (BioGRID) [PMID 37689310]; RO60 (IntAct) [PMID 17353931]; RPAP1 (IntAct) [PMID 17353931]; RPAP2 (BioGRID) [PMID 37689310]; RPL22 (BioGRID) [PMID 37689310]; RPL36AL (IntAct/BioGRID) [PMID 24981860]; RPL9 (BioGRID) [PMID 37689310]; RPL9P7 (BioGRID) [PMID 37689310]; RPL9P8 (BioGRID) [PMID 37689310]; RPN1 (IntAct) [PMID 28877994].
CIAO1 interacts with RPRD1B (IntAct) [PMID 28877994]; RPS21 (BioGRID) [PMID 37689310]; RPS27A (BioGRID) [PMID 24981860]; RPS29 (IntAct/BioGRID) [PMID 24981860]; RPSA (IntAct) [PMID 28877994]; RRBP1 (IntAct) [PMID 28877994]; RRP1B (IntAct) [PMID 20926688]; RRS1 (BioGRID) [PMID 37689310]; RSAD2 (IntAct/BioGRID) [PMID 24245804, 28615450]; RSPRY1 (IntAct) [PMID 28877994]; RTCB (BioGRID) [PMID 37689310]; RTEL1 (BioGRID) [PMID 23891004]; RTN4 (BioGRID) [PMID 37689310]; SAFB (IntAct) [PMID 28877994]; SDC4 (IntAct) [PMID 28877994]; SEC13 (IntAct) [PMID 28877994]; SEC16A (BioGRID) [PMID 37689310]; SEC23A (IntAct) [PMID 28877994]; SEC23B (IntAct) [PMID 28877994]; SEC24C (IntAct) [PMID 28877994]; SEH1L (IntAct) [PMID 28877994]; SEMA7A (IntAct) [PMID 28877994]; SENP2 (IntAct/BioGRID) [PMID 24981860]; SEPHS1 (IntAct) [PMID 28877994]; SEPTIN2 (IntAct) [PMID 28877994].
CIAO1 interacts with SEPTIN7 (IntAct) [PMID 28877994]; SERPINH1 (IntAct) [PMID 28877994]; SET (IntAct) [PMID 28877994]; SETD1A (IntAct) [PMID 28877994]; SF1 (IntAct/BioGRID) [PMID 23891004, 25416956, 28877994, 37689310]; SFPQ (IntAct) [PMID 28877994]; SGF29 (IntAct) [PMID 28877994]; SGTA (IntAct) [PMID 28877994]; SH3GL1 (IntAct) [PMID 28877994]; SH3KBP1 (IntAct) [PMID 28877994]; SHISA6 (IntAct/BioGRID) [PMID 32296183]; SHISAL1 (BioGRID) [PMID 33961781]; SHKBP1 (IntAct) [PMID 28877994]; SINHCAF (BioGRID) [PMID 22865885]; SIPA1L3 (IntAct) [PMID 28877994]; SKIC8 (BioGRID) [PMID 23891004]; SLBP (IntAct) [PMID 28877994]; SLC15A3 (IntAct/BioGRID) [PMID 30833792]; SLC2A1 (BioGRID) [PMID 33961781]; SLC30A4 (BioGRID) [PMID 26186194]; SLC30A6 (BioGRID) [PMID 37689310]; SLC4A7 (IntAct/BioGRID) [PMID 32296183]; SLFN11 (IntAct) [PMID 17353931]; SMN1 (IntAct) [PMID 28877994]; SMN2 (IntAct) [PMID 28877994].
CIAO1 interacts with SMPD4 (BioGRID) [PMID 37689310]; SMTN (IntAct) [PMID 28877994]; SNRNP200 (IntAct) [PMID 17353931]; SNRNP70 (IntAct) [PMID 28877994]; SNW1 (IntAct) [PMID 28877994]; SNX9 (IntAct) [PMID 28877994]; SORBS1 (IntAct) [PMID 28877994]; SORBS2 (IntAct) [PMID 28877994]; SOX1 (IntAct/BioGRID) [PMID 24981860]; SPC24 (BioGRID) [PMID 33961781]; SPINT1 (IntAct) [PMID 28877994]; SPTAN1 (IntAct) [PMID 28877994]; SPTBN1 (IntAct) [PMID 28877994]; SQSTM1 (IntAct) [PMID 28877994]; SRC (IntAct) [PMID 28877994]; SRGAP2 (BioGRID) [PMID 37689310]; SRPK1 (IntAct/BioGRID) [PMID 23602568]; SRRM1 (BioGRID) [PMID 37689310]; SRRM2 (IntAct/BioGRID) [PMID 28877994, 37689310]; SRRT (IntAct) [PMID 28877994]; SSR1 (IntAct) [PMID 28877994]; STAU2 (BioGRID) [PMID 37689310]; STOML2 (IntAct) [PMID 28877994]; STON2 (IntAct) [PMID 28877994]; SUPT16H (BioGRID) [PMID 37689310].
CIAO1 interacts with SYCE1 (BioGRID) [PMID 37689310]; TARS1 (BioGRID) [PMID 37689310]; TBL2 (IntAct/BioGRID) [PMID 24981860]; TCOF1 (BioGRID) [PMID 37689310]; TCP1 (BioGRID) [PMID 37689310]; TCP10L (IntAct/BioGRID) [PMID 32296183]; TJP1 (BioGRID) [PMID 37689310]; TLE3 (IntAct/BioGRID) [PMID 24981860]; TMPO (BioGRID) [PMID 37689310]; TNRC6B (BioGRID) [PMID 29395067]; TOE1 (BioGRID) [PMID 23891004]; TOP2A (BioGRID) [PMID 37689310]; TOP3B (IntAct/BioGRID) [PMID 32296183, 33961781, 34709727]; TRAF5 (BioGRID) [PMID 37689310]; TRIM28 (IntAct/BioGRID) [PMID 17353931, 29955894]; TRIM66 (BioGRID) [PMID 31753913]; TRIM67 (BioGRID) [PMID 36215168]; TSC1 (BioGRID) [PMID 23891004, 37689310]; TSC2 (BioGRID) [PMID 23891004]; TUBG2 (IntAct) [PMID 17353931]; TXNL1 (BioGRID) [PMID 37689310]; TYW1 (BioGRID) [PMID 23891004]; UBA52 (IntAct/BioGRID) [PMID 24981860]; UBB (BioGRID) [PMID 24981860]; UBC (BioGRID) [PMID 24981860].
CIAO1 interacts with UBXN4 (BioGRID) [PMID 37689310]; UCKL1 (BioGRID) [PMID 23891004]; UGDH (BioGRID) [PMID 23891004]; UNC93B1 (IntAct/BioGRID) [PMID 30833792]; UPF3B (BioGRID) [PMID 23891004, 37689310]; UQCRC2 (IntAct/BioGRID) [PMID 24981860]; UQCRFS1 (IntAct/BioGRID) [PMID 24981860]; URI1 (BioGRID) [PMID 32296183, 37689310]; USP11 (IntAct/BioGRID) [PMID 17353931]; VCP (BioGRID) [PMID 37689310]; VPS13C (BioGRID) [PMID 37689310]; VRK2 (BioGRID) [PMID 37689310]; WBP1 (BioGRID) [PMID 26186194, 33961781]; WDCP (BioGRID) [PMID 37689310]; WDR36 (BioGRID) [PMID 37689310]; WDR43 (BioGRID) [PMID 23891004, 37689310]; WDR5 (BioGRID) [PMID 17041588]; WDR75 (BioGRID) [PMID 23891004]; WT1 (BioGRID/HPRD) [PMID 9556563]; XIRP2 (BioGRID) [PMID 37689310]; XPO7 (BioGRID) [PMID 37689310]; YAE1 (BioGRID) [PMID 23891004]; ZNF185 (BioGRID) [PMID 37689310]; ZNF280C (BioGRID) [PMID 37689310]; ZRANB1 (BioGRID) [PMID 33853758, 35944360].
CIAO1 is affected by tetra-mu3-sulfido-tetrairon (IntAct) [PMID 14681455, 23585563, 32222833, 34829609].
CIAO1 is in a complex with CIAO2A (IntAct) [PMID 14681455, 32222833]; CIAO2B (IntAct/CORUM) [PMID 14681455, 20797633, 22678361, 23585563, 23891004, 28178521 and 1 more]; CIAO3 (IntAct/CORUM) [PMID 14681455, 22678361, 23585563, 32222833, 34829609]; ERCC2 (CORUM) [PMID 20797633]; MMS19 (IntAct/CORUM) [PMID 14681455, 20797633, 22678361, 23585563, 23891004, 28178521 and 1 more]; SLC25A5 (CORUM) [PMID 20797633].